Organism: Homo sapiens
Source: Gene Ontology annotations
Aspect: biological process
Evidence codes: IEA electronic annotation

Genes annotated directly (1):
- RAPSN (receptor associated protein of the synapse): involved in, IEA

Further genes annotated to more specific terms (11):
EXOC4 GRIP1 GRIP2 LRRC7 NSG1 RAB11A RAB8A SACM1L SCRIB STX3 VPS35

GO term: establishment of protein localization to postsynaptic membrane
The directed movement of a protein to a specific location in a postsynaptic membrane.
Identifier: GO:1903540
Synonyms: establishment of protein localisation in postsynaptic membrane; establishment of protein localisation to postsynaptic membrane; establishment of protein localization in postsynaptic membrane
Parent terms: is a establishment of protein localization to membrane
Child terms with annotated genes: neurotransmitter receptor transport to postsynaptic membrane (11)
